GO term: positive regulation of toll-like receptor 9 signaling pathway
Species: Rattus norvegicus
Database: Gene Ontology annotations
Description: Any process that activates or increases the frequency, rate, or extent of toll-like receptor 9 signaling pathway.
Identifier: GO:0034165
Synonyms: positive regulation of TLR9 signaling pathway; positive regulation of toll-like receptor 9 signalling pathway
Parent terms: is a regulation of toll-like receptor 9 signaling pathway; is a positive regulation of pattern recognition receptor signaling pathway; is a positive regulation of intracellular signal transduction
Regulates: positively regulates toll-like receptor 9 signaling pathway
Aspect: biological process
Evidence codes: IEA electronic annotation; ISO sequence orthology; ISS sequence or structural similarity

Genes annotated directly (4):
- Rsad2 (radical S-adenosyl methionine domain containing 2): involved in, ISS; ISO
- Rtn4 (reticulon 4): involved in, ISS; ISO
- Slc15a4 (solute carrier family 15 member 4): involved in, ISS; ISO
- Hmgb1 (high mobility group box 1): involved in, ISS

Genes annotated directly: involved in, ISO (5):
Zdhhc3 Treml4 Ptpn22 Egfr Syk

Genes annotated directly: involved in, IEA; ISO (5):
Tasl, Lyn, Msr1, Adcy7, Tlr9
